Organism: Homo sapiens
Source: Harmonizome dataset GeneRIF Biological Term Annotations
Set type: biological term
Association: gene-biological term associations from literature-supported statements describing functions of genes
Measurement: association by literature curation

Genes (55):
ABCA3, ABCB1, APOE, AQP1, ARPC2, C12orf57, CAPN1, CCL2, CDKL5, CXCL10, CXCL2, DAPK1, DSCAM, EFHC1, EGFR, EMP1, GLI3, GRM1, GRM5, GSTA1, GSTM1, GSTP1, HSPBAP1, ICOS, IL17A,
IL17RA, INSR, ITGA2, ITGA2B, ITGB3, KCND1, KCND2, LAMB1, MAPK8, MECP2, MMP9, OLIG2, P2RY1, P2RY2, P2RY4, PHLDA1, PLAUR, PNKP, POLG, PPFIA1, PTP4A3, RHOA, SCN1A, SCN2A, SELP,
SLC1A2, SLC1A3, SLC6A8, STMN1, WASL

Gene set: intractable
